Organism: Gallus gallus
Source: Gene Ontology annotations
Aspect: biological process
Evidence codes: IEA electronic annotation

Genes annotated directly (2):
- ITGA4 (integrin subunit alpha 4): involved in, IEA
- LOC107049666 (integrin beta-7-like): involved in, IEA

GO term: cell-matrix adhesion involved in ameboidal cell migration
The binding of a cell to the extracellular matrix that contributes to the directed movement of an ameboid cell.
Identifier: GO:0003366
Parent terms: is a cell-matrix adhesion; part of ameboidal-type cell migration
